vasculogenesis
Homo sapiens, Harmonizome dataset GO Biological Process Annotations 2023

The differentiation of endothelial cells from progenitor cells during blood vessel development, and the de novo formation of blood vessels and tubes. (Gene Ontology, GO_0001570)

Link: http://amigo.geneontology.org/amigo/term/GO_0001570
Set type: biological process
Association: gene-biological process associations from curated gene annotations
Measurement: association by literature curation

Genes (34):
CAV1, HEY2, NELL1, CCM2, AGGF1, WT1, TGFBR2, NOTCH1, PDGFRB, ADM, NKX2-5, SPRED1, ITGB8, SHH, APLNR, GLMN, TBX6, KDR, VEGFA, EGFL7, RASA1, RAMP2, SOX17, CUL7, TGFBR3,
TBX20, WNT7B, APELA, ENG, TNNI3, SOX18, HAS2, TGFB1, RASIP1
